Organism: Schizosaccharomyces pombe
Source: PomBase single-locus phenotype annotations

Genes whose perturbation gives this phenotype (9):
- rad1 (checkpoint clamp complex protein Rad1): rad1delta (deletion, transcript expression level) PMID:10954610
- rad17 (RFC-like checkpoint protein Rad17): rad17delta (deletion, transcript expression level) PMID:10954610
- hus1 (checkpoint clamp complex protein Hus1): hus1delta (deletion, transcript expression level) PMID:10954610
- rad3 (ATR checkpoint kinase Rad3): rad3delta (deletion, transcript expression level) PMID:10954610
- cds1 (replication checkpoint kinase cds1): cds1delta (deletion, transcript expression level) PMID:10954610
- pap1 (DNA-binding transcription factor, oxidative stress-responsive Pap1/Caf3): pap1delta (deletion, transcript expression level) PMID:10954610
- rad26 (ATR checkpoint kinase regulatory subunit Rad26): rad26delta (deletion, transcript expression level) PMID:10954610
- rad9 (checkpoint clamp complex protein Rad9): rad9delta (deletion, transcript expression level) PMID:10954610
- atf1 (Atf-CREB family transcription factor Atf1): atf1delta (deletion, transcript expression level) PMID:10954610

Phenotype: normal RNA level during cellular response to UV
A cell phenotype observed in the vegetative growth phase of the life cycle in which the amount of RNA measured in a cell during a cellular response to ultraviolet light is normal (i.e. indistinguishable from wild type). Total RNA or a specific RNA may be affected.
Identifier: FYPO:0003035
Synonyms: normal protein level during cellular response to ultraviolet light; normal RNA level during cellular response to UV during vegetative growth; normal transcript level during cellular response to UV
Parent terms: is a normal RNA level during vegetative growth
